# regulation of intracellular pH

Organism: Drosophila melanogaster
Source: Gene Ontology annotations
Aspect: biological process
Evidence codes: IBA biological aspect of ancestor; IDA direct assay

Any process that modulates the internal pH of a cell, corresponding to a change in hydrogen ion concentration.

Genes annotated directly (1):
- Ndae1 (Na[+]-driven anion exchanger 1): involved in, IDA PMID:10827195; IBA

Genes annotated directly: involved in, IBA (7):
- Ae2 (Anion exchanger 2)
- CG5421 (uncharacterized protein)
- Nhe1 (Na[+]/H[+] hydrogen exchanger 1)
- Nhe2 (Na[+]/H[+] hydrogen exchanger 2)
- Nhe3 (Na[+]/H[+] hydrogen exchanger 3)
- VhaAC45 (Vacuolar H[+] ATPase AC45 accessory subunit)
- VhaAC45RP (VhaAC45-related protein)

Further genes annotated to more specific terms (32):
Vha16-2, Wdr24, Vha100-3, CG14671, Vha16-3, VhaAC39-1, Vha36-1, Vha100-2, Vha68-2, Snapin, Cln3, Vha36-2, VhaAC39-2, CG9592, VGlut, VhaSFD, Rbcn-3A, lovit, Vha100-5, Vha100-1, wash, Vha100-4, Rbcn-3B, Vha16-1, Vha16-5,
Vha36-3, Vha16-4, Vha68-1, ClC-c, Slc45-1, Vha55, GPHR

Identifier: GO:0051453
Synonyms: cell pH regulation; cellular hydrogen ion homeostasis; cellular pH regulation; pH regulation in cell; proton homeostasis; regulation of cell pH
Parent terms: is a regulation of pH; is a intracellular monoatomic cation homeostasis; is a regulation of biological quality
Child terms with annotated genes: intracellular pH reduction (28); intracellular pH elevation (6)
